Organism: Homo sapiens
Source: Harmonizome dataset COSMIC Cell Line Gene Mutation Profiles
Set type: cell line
Association: gene-cell line associations by mutation of gene in cell line
Measurement: gene mutation by data aggregation

Genes (417):
OTOF, MIER3, POLG, LAMA1, OR5AS1, CKS2, DLG4, ABCB5, CASZ1, KRTAP24-1, TARS2, RAPGEF5, CAVIN1, LRATD2, MCF2, NRCAM, APOBEC3C, EGFR, WFDC6, NPHS1, PROM1, PPP4C, TRO, PCDHA12, P2RX2,
MAGEB4, PRKG2, ZRANB3, DUSP22, ZNF117, TTC3, SLC5A5, ACSS2, ERAP2, PXDN, SRP68, THAP4, ASIC2, LRP5, ITPR2, ABCA10, FBXL19, ADH4, DRC3, DHCR7, DNAH8, EOGT, CER1, OR4K1, FLNA,
DAND5, GREB1, FNDC1, DGAT1, NFATC3, TTC27, CHRNA7, GOLGA4, ZNF765, PKD1L1, CDH20, LRRD1, RAPH1, NAA50, SCN7A, FGD5, DMBT1, OR1D5, FCER1G, RPL19, SCN9A, XPO5, TRAF3IP3, CCDC42, RNF213,
RFX4, PHOSPHO1, PCDHAC2, EGR4, OR10A3, PCDHA6, APCDD1, PCNT, NAV2, RNF17, VWF, SMYD4, CPSF1, C4BPA, PTCH1, RIOK2, DNAI7, LAMA5, ZNF813, SLC12A2, TNXB, EHMT2, KDM4B, POLR3GL, MTMR6,
USP40, EML6, PLA2R1, BCORL1, GRIK2, EMC1, NPNT, KRTAP4-6, UMODL1, MUC4, UNC93A, METTL22, RIPK2, PAPOLB, DENND3, AQP4, HIPK2, PELI2, IGF1R, YY1AP1, OR1A1, HYDIN, EGR1, ARHGAP17, ASTN1,
TCHH, KLHL29, OR14A16, CCDC183, ZNF513, LRP2, CPAMD8, TNS4, HERC2, PRADC1, TSEN34, SEC61A2, ETV4, AHNAK, GPR37L1, OTOGL, ARHGDIA, DIDO1, CFAP74, RAD51AP1, ITGA10, PRG4, CSMD1, ZNF594, SRPX,
SMC1A, PCDHB8, CD163L1, PDLIM3, OR9G4, ZMAT3, RAI1, TCP10L3, MASP1, SELENOI, ADCY2, TTC17, CCNYL3, FMO3, HSPA1B, FCHSD2, CNTNAP4, TBL2, GPNMB, TRIM16, GFPT1, ZNF208, SMYD2, SYNPO, OLFM2,
NEUROD6, CYLC2, ARHGAP26, POLA1, FER1L5, NAXD, IL16, EYS, SUPT6H, ALPG, CRB1, FCRL1, PHF8, PIK3CB, BAIAP3, CFAP45, SH3PXD2B, POLK, UCP3, PCDHA1, DCHS2, PCDHA4, NEB, IGSF3, PTPRQ,
PCDHA11, MROH2B, NUMA1, GPBP1, NEUROG1, ABCG5, EPC2, MUSK, CYB5R1, SLC26A9, TTN, PRICKLE1, MAPK4, ESYT1, RPAIN, KIR3DL1, EXD3, EFHD1, KIF5C, PLPPR4, RB1CC1, FBXO38, LGSN, HNRNPA3, PCDHB16,
FNIP2, CD6, MRRFP1, CLEC18B, LRP3, KIF16B, LOXL2, PCDHAC1, ELOA3P, ZSWIM6, G6PC1, SLX4, SORL1, CNOT3, OSBPL5, DNAH6, RYR1, USP29, COL28A1, SPG7, MTIF2, EML4, RIMS1, ZNF155, SATB1,
PROZ, CMC1, SLC27A5, TLL1, SYT3, OR6C70, RBPJL, IL34, ZBBX, CHSY3, TRIM41, FLG, OR5T3, PRPF40A, TMEFF2, FAT2, CHRD, CCDC69, COL2A1, ITGB1, GMNC, USH2A, PARP8, ARSI, ACSS3,
ATP6V0A2, LAMB4, RTTN, ZNF687, MTMR14, CACNA1H, MED8, KIRREL3, DEPDC5, SLC6A5, NDUFV3, BLTP1, PCDHGA10, PCDHA5, NLRP5, CDON, YIPF7, USP22, RYR2, CRHR1, ABCB4, FANCA, VWA3A, RB1, GPR84,
FAAH, CRISP3, INPP5D, ZNF626, PLEKHA5, ENTREP2, MUC6, SPOCK3, DNAJB4, PMPCA, DUOX2, PCDHA7, OR1L6, SLC7A7, EVPL, PDE3A, IQCB1, ZNF597, SLCO2B1, SDR39U1, PRPF6, BRICD5, EFEMP2, FAM234A, PRSS55,
DDX12P, ADAMTSL2, KALRN, PCDHA10, PAK5, GIMAP5, HOOK2, HSP90B1, NCAM1, FARSA, SYNE1, SLC38A2, CD22, NECTIN3, LDHC, ZNF165, CERT1, KIF21B, GNG12, MON1A, PCDHA8, KDM3A, NBEAL1, PRKCB, HSD17B2,
FOXP2, HMCN1, RPL10L, RBM42, CAMTA2, PKD1, WIPF2, PIGR, RAPGEF4, SPEG, EMC3, OR2M2, ELMO3, MAD1L1, FBXO17, VGLL1, PHLDB2, PCDHA9, ICOS, SLC6A2, PCDHA2, LIPI, ARID2, MYOM2, STIM2,
OR51B2, EPPK1, STX1A, SLC7A9, HIP1R, KRTAP5-1, RPGR, PLA2G4A, GALNT1, TRIM36, MARCO, ACE2, FBXO24, AHCTF1, B4GALNT2, ZNF8, SLC39A4, CFHR5, MDC1, FLOT1, ATN1, MYO15A, GLS2, USP38, ADAM7,
OTOG, WRN, RAG2, SIX4, TRIM49B, CYP7A1, KTN1, SLC40A1, UBR4, MYBPC3, CCSER1, WDR97, PCDHA3, PCDHA13, MYH7B, VEGFC, TAF1

Gene list: A172
A immortal human brain-derived cell line cell that has the characteristics: Human cell line derived from glioblastoma. TKG0183(Deposited from Tohoku Univ.). (Cell Line Ontology, CLO_0050637)
